# mismatch base pair DNA N-glycosylase activity

Organism: Rattus norvegicus
Source: Gene Ontology annotations
Aspect: molecular function
Evidence codes: IEA electronic annotation

Catalysis of the removal of single bases present in mismatches by the cleavage the N-C1' glycosidic bond between the target damaged DNA base and the deoxyribose sugar. The reaction releases a free base and leaves an apurinic/apyrimidinic (AP) site.

Genes annotated directly (1):
- Tdg (thymine-DNA glycosylase): enables, IEA

Further genes annotated to more specific terms (3):
- Mutyh (mutY DNA glycosylase)
- Pcna (proliferating cell nuclear antigen)
- Mbd4 (methyl-CpG binding domain 4 DNA glycosylase)

Identifier: GO:0000700
Parent terms: is a DNA N-glycosylase activity
Child terms with annotated genes: purine-specific mismatch base pair DNA N-glycosylase activity (2); pyrimidine-specific mismatch base pair DNA N-glycosylase activity (2)
